# Achalasia-Progeroid Syndrome

Organism: Homo sapiens
Source: Rat Genome Database disease ontology annotations
Evidence codes: IAGP association of genotype and phenotype

An autosomal recessive disorder characterized by onset of lipodystrophy in childhood resulting in a progeroid appearance, associated with corneal clouding, cataracts, hearing loss, and achalasia. Caused by homozygous mutation in the BUD13 gene on chromosome 11q23.

Genes annotated directly (1):
- BUD13 (BUD13 spliceosome associated protein): IAGP from OMIM; IAGP from ClinVar PMID:25741868

Identifier: DOID:9009317
Synonyms: ACHPS
Parent terms: is a progeroid syndrome; is a achalasia
